GO term: adipokinetic hormone receptor activity
Species: Bos taurus
Database: Gene Ontology annotations
Description: Combining with an adipokinetic hormone to initiate a change in cell activity. Adipokinetic hormones (AKHs) are protein or peptide hormones that are important for sugar and fat homeostasis in metazoa. In insects, they mobilize sugar and lipids from the insect fat body during energy-requiring activities such as flight and locomotion. They also contribute to hemolymph sugar homeostasis.
Identifier: GO:0097003
Synonyms: AKH receptor activity
Parent terms: is a protein-hormone receptor activity
Aspect: molecular function
Evidence codes: IEA electronic annotation; ISS sequence or structural similarity

Genes annotated directly (2):
- ADIPOR2 (adiponectin receptor 2): enables, IEA
- CMKLR1 (chemerin chemokine-like receptor 1): enables, ISS; IEA
